# arthrogryposis multiplex congenita-5

Organism: Homo sapiens
Source: Alliance of Genome Resources disease annotations
Evidence codes: IAGP association of genotype and phenotype

An arthrogryposis multiplex congenita that has material basis in homozygous or compound heterozygous mutation in the TOR1A gene on chromosome 9q34.

Associated genes (1):
- TOR1A (torsin family 1 member A): implicated, IAGP

Identifier: DOID:0080981
Synonyms: AMC5
Parent terms: is a arthrogryposis multiplex congenita
